# PRKD1 (protein kinase D1)

Organism: Homo sapiens
Source: KEA3, STRING.bind library
Content: physical partners from STRING

Interacting proteins (9):
- CTTN (cortactin)
- HSPB1 (heat shock protein family B (small) member 1)
- NHERF2 (NHERF family PDZ scaffold protein 2)
- PRKD2 (protein kinase D2)
- PRKD3 (protein kinase D3)
- STK17B (serine/threonine kinase 17b)
- SYK (spleen associated tyrosine kinase)
- TLR5 (toll like receptor 5)
- YAP1 (Yes1 associated transcriptional regulator)
